Set: SJRH30 SOFT TISSUE
Species: Homo sapiens
Database: Enrichr library Cancer Cell Line Encyclopedia
Set type: genes highly expressed in a cancer cell line relative to other lines
Resource: https://portals.broadinstitute.org/ccle/home

Genes (315):
CCDC3, ESR2, MUSK, SMYD1, LOC100505820, FOXS1, PDLIM3, MAPRE1, SMCR5, NEB, COL14A1, EDN3, RASL11B, C1orf105, COL2A1, PGF, NCOA1, LOC100507629, SCARA5, SDK2, FOXF1, KCNC1, TMEM11, RYR3, KRTAP4-4,
FCGBP, PIPOX, LOC100506268, PGM5-AS1, STATH, MFAP4, INPP5E, TOP3A, SH3TC1, XRN1, JSRP1, LEFTY1, NRK, PEG3-AS1, GLI1, SHD, DMRT2, DES, FCRLA, VIPR2, RUNX2, INKA2, GBX2, NOS1, TFAP2B,
LOC284648, NUDT14, IGSF5, DUSP13B, SNAI1, MEDAG, LOC100507226, LBX1-AS1, C1orf94, SLC26A10P, TRAV24, ZIM2, SRL, OVOL3, NKAIN1, CHRND, MARS1, LBX1, CDH15, TSPAN9, HYMAI, M1, SORCS1, RIPPLY1, FLCN,
CSRNP2, NCKAP5L, LOC100507520, LOC286442, DELEC1, MED9, SNORD114-3, DRC3, PTGER1, MDFI, RAI1, LOC100506542, KIF26A, CRMA, MGARP, FZD8, NCCRP1, SPSB4, EIF4E2, MEGF10, PITX2, MBD6, ALPK3, VMO1, OPRD1,
OGFOD3, FGF8, CCDC40, NPPC, PAX3, ACTC1, SIGLEC11, MYL10, CAV3, MSTN, TNNI1, PP12719, FRMPD1, SRPK3, C4orf54, LOC440132, STAC3, BTRC, CSRP3, TSPAN31, PALM2AKAP2, AKAP10, TNNT2, COL9A1, PPP4R4,
PSTPIP1, PPFIA4, QRICH2, KCNN3, RPRML, TFAP2E, PRDM12, HEYL, CLEC14A, FITM1, TNFRSF4, SOX8, PREX2, MRAP2, MAMSTR, LRRC10B, LOC100507257, SLC7A3, MEOX1, AVIL, CMTM2, NR2E3, C7, LOC100505928, HAMP,
DISP1, LOC388942, LOC400548, TSFM, LINC01587, FOXP2, ARHGEF25, POU4F1, NTN5, ATP2A1, MYOG, TMEM201, COX10, PKNOX2, FAM110A, SHMT2, MGC15885, CYYR1, DTX3, CHRNA1, STRA6, PITX3, OLIG2, MIR99AHG, MGC2889,
CPZ, KCNQ1OT1, KLHL41, ZDHHC22, FGFR4, PCDHB8, TRAJ41, SOX9-AS1, LINC00626, C1QTNF1, LOC644135, TTN, MGC12916, MAPK7, CTDSP2, KANK4, EYA2, CA3, CCDC8, SCN4A, LMTK1, LOC440173, EPHA7, AGAP2, DIS3L,
ALK, SARDH, BMP5, CHRNG, CAPN6, JAKMIP2, MGC16703, PEG3, CPA5, CELA2B, NTF3, CDK4, MAGEB1, DCX, TPPP3, TSSK1B, TBX15, LOC100506343, ATP1A2, AGTR2, CELA2A, LIN7A, SKP2, PTCH1, ADORA1,
ERVW-1, IRAK3, MEG3, AGAP2-AS1, MARCHF9, SLC29A4, ELMOD1, METTL1, LSM14B, C1QTNF2, FNDC5, IGF2-AS, MN1, SGCA, APOBEC2, GPR153, ZBTB39, KIAA1614, SDC3, SLF2, GPSM1, NELL1, TTYH2, NXPH4, PCP4,
CYP27B1, PABPC5, TRAC, B3GALT5-AS1, WNT3, RGMA, LPAR4, ATP23, LOC100506974, CECR2, PKDCC, MAN1C1, BRINP1, POMT2, PRTG, CKM, NRIP2, LOC100505491, SYNPO2L, VASH2, HHIP, TSHZ3, SPOCK3, PCBP4, FUT2BP,
PARM1, GP6, MYOD1, PITPNM3, LOC340544, LOC154822, SMTNL1, SMPX, WSCD1, MAPK15, ATOH8, ANK1, LUZP2, LOC646576, LZTS2, HSPB7, ORMDL1, PTH1R, RAPSN, TBCD, GAS1, SLC8A3, C1QTNF3, CBX2, PGM5,
DMRTA2, NRTN, MAGEL2, FBXO10, SIX2, ITPK1-AS1, NDNF, MYL4, EEF1AKMT3, MCHR1, ENGASE, AGXT, OS9, LHX4, AZIN2
